# MSX1 (msh homeobox 1)

Organism: Homo sapiens
Source: ChEA3 tissue library, cervix
Content: genes co-expressed with the factor in samples of this tissue

Co-expressed genes (300):
FILIP1 ADAMTS18 ZNF286B GFAP FAM184B ANK3 PDE11A CTD-3105H18.18 ZBTB20 DPP6 TBR1 LLNLF-187D8.1 CDH9 LRRC37A FAM117A EMCN ADCYAP1R1 SLC25A48 ZNF333 ENPP1 CDKL1 CACNA1D CELF5 UBTFL11 ZNF792
OPRK1 ZNF66 GPR35 LRRC4C ALG14 ELAVL3 PAX5 PER2 RPS2P45 RPS3AP46 AC008686.1 SLC2A4 AC091493.1 SPATA4 SERAC1 CTD-2062F14.2 MIR9-1HG NOVA1 GRIA4 ZNF483 IL1RAPL1 GCM1 PPIL6 GPM6B EMX2
ADH6 CACNA1E HMGN1P14 SLC26A4 RP11-325O24.5 AC083899.1 ADRB1 CPEB1 USF1 AMER3 FAM76A LMO3 MYO3B CD3G RGS9 PSG2 FAM234B FAM110D DOK2 KCNMB4 ZNF578 DNAAF19 PPIAL4G NIFKP4 GNPTAB
SYCP3 SRGAP2B OR7E126P RPSAP6 PPARA FOXJ1 DCLRE1C B3GNT7 RIPPLY3 ABC7-42418200C9.1 AC074141.3 ZNF385D RP11-350G24.2 RP1-34L19.1 KLK7 HABP2 HMGN1P16 RP11-788M5.3 FBXL17 RP11-638L3.4 OR2A2 DNAJB5P1 CT45A9 HTATSF1P1 RNF5P1
CT45A8 KRT18P36 ATP5MC2P4 RP5-928E24.4 ZNF683 RP1-203P18.1 MYADML BCLAF1P2 GAPDHP68 SCUBE1 CBX3P9 RP11-680E19.1 POU2F3 LRRC19 LYPD4 MS4A10 FOXB1 BTBD7P1 GBP1P1 IRX2 RP4-569D19.5 RP11-475E11.9 RP11-1021N1.1 HMGB3P24 RND2
CACNA1A EFR3B TRIM67 PDILT HNF1B RP11-820K3.2 SIX3 ITGAD GPLD1 F8A2 RP5-994D16.11 RP11-154D6.2 MTX1LP FAM124A ASPRV1 RAB12 GNRHR2P1 RPL7AP66 ARHGAP44 GLDN USP27X BAG4 ADAM5 RP11-345J4.3 PAK5
ZSWIM1 AFMID TPI1P1 KLHDC1 RHD GDF5 AC005086.2 KB-1980E6.2 PPM1N BROX ANKS4B FOXP2 FGF8 RP11-266L9.1 TCEANC SLC4A1 SULT1A1 RSPH10B GLRA1 ASGR1 SLC60A2P1 RP11-628J14.1 TRIM72 SHROOM1 U2AF1L4
TPSB2 ZNF284 AC004386.4 CELF4 DAW1 MEMO1 RND1 CNDP1 RP11-451G4.2 CCNDBP1 ELAPOR1 CTC1 C9orf78 FKBP9P1 PCNX2 GNG3 RSRC1 CTD-2521M24.13 ADCY9 CNR2 NOVA2 ICA1L ABC13-48559800H2.1 MON1B ATP8A2
IPO8P1 SYCE1L METTL16 SUZ12P1 KCNT1 KLK2 ZNF688 NEDD9 NUDT4B NUDT4P2 TSPOAP1 ITPRIPL1 AC002429.5 MDGA2 GDPGP1 ANKRD13D NAALADL2 KLHL30 AC006509.7 SLC22A2 SHOX RP11-483G21.3 MED15P9 CD180 NEUROD1
KCNMB1 PIGX SHANK1 ARIH1 FBXO24 RP11-1415C14.4 AC002310.17 RP11-362F19.2 AC013470.6 COMP NKX3-1 ZC2HC1C COL19A1 MAST3 POM121L9P CCL26 CALHM1 SLITRK1 CT55 MIGA1 SLC15A1 LRRC74B SCRG1 CEBPZOS MS4A4E
ZNF570 NTNG2 SARDH CTD-2165H16.3 XKR4 PPIE SFI1 ZNF75A MIXL1 VDAC1P8 FBXW10B STXBP4 RP11-349N19.2 SLC25A42 KLLN PIP5K1B BTN3A2 ERBB3 CNKSR2 CDH7 CTNNA2 RP3-370M22.8 KBTBD7 ODAD1 RP11-29H23.5
RP11-717K11.2 PMF1-BGLAP FAM187A ZNF610 KLHL34 RSPH10B2 STK31 SLC36A3 FAM178B RIMKLBP1 AC000367.1 DAPL1 PCDH9 FAM27E3 ZNF320 MMACHC RP11-24B13.2 EIF4BP7 PARD6B KLF15 MUC17 SLC35G5 AICDA LSP1P3 OR5AC4P
